# cognitive disorder

Organism: Danio rerio
Source: Alliance of Genome Resources disease annotations
Further genes annotated only to more specific terms: 1188
Evidence codes: IEA electronic annotation

A disease of mental health that affects cognitive functions including memory processing, perception and problem solving.

Associated genes (52):
- scn8ab (sodium channel, voltage gated, type VIII, alpha subunit b): implicated via orthology, IEA based on SCN8A (Hsa)
- mmp9 (matrix metallopeptidase 9): marker via orthology, IEA based on Mmp9 (Rno)
- apbb2b (amyloid beta precursor protein binding family B member 2b): implicated via orthology, IEA based on APBB2 (Hsa)
- hsp90aa1.1 (heat shock protein 90 alpha family class A member 1, tandem duplicate 1): marker via orthology, IEA based on HSP90AA1 (Hsa)
- grin2aa (glutamate ionotropic receptor NMDA type subunit 2A a): marker via orthology, IEA based on Grin2a (Rno)
- ntrk2a (neurotrophic tyrosine kinase, receptor, type 2a): implicated via orthology, IEA based on Ntrk2 (Rno)
- rela (RELA proto-oncogene, NF-kB subunit a): marker via orthology, IEA based on Rela (Rno)
- grm5a (glutamate metabotropic receptor 5a): implicated via orthology, IEA based on Grm5 (Rno)
- maptb (microtubule-associated protein tau b): implicated via orthology, IEA based on Mapt (Rno)
- hsp90aa1.2 (heat shock protein 90 alpha family class A member 1, tandem duplicate 2): marker via orthology, IEA based on HSP90AA1 (Hsa)
- adipoqb (adiponectin, C1Q and collagen domain containing, b): marker via orthology, IEA based on ADIPOQ (Hsa)
- scn8aa (sodium channel, voltage gated, type VIII, alpha subunit a): implicated via orthology, IEA based on SCN8A (Hsa)
- csf3a (colony stimulating factor 3 (granulocyte) a): implicated via orthology, IEA based on CSF3 (Hsa)
- comta (catechol-O-methyltransferase a): implicated via orthology, IEA based on COMT (Hsa); IEA based on Comt (Mmu)
- nkain2 (sodium/potassium transporting ATPase interacting 2): implicated via orthology, IEA based on NKAIN2 (Hsa)
- grm5b (glutamate metabotropic receptor 5b): implicated via orthology, IEA based on Grm5 (Rno)
- cart2 (cocaine- and amphetamine-regulated transcript 2): marker via orthology, IEA based on Cartpt (Rno)
- tardbpb (TAR DNA binding protein b): marker via orthology, IEA based on TARDBP (Hsa)
- hmgb1a (high mobility group box 1a): marker via orthology, IEA based on Hmgb1 (Rno)
- actr3 (actin related protein 3): marker via orthology, IEA based on Actr3 (Rno)
- dmd (dystrophin): implicated via orthology, IEA based on DMD (Hsa)
- chrna7a (cholinergic receptor nicotinic alpha 7 subunit): implicated via orthology, IEA based on Chrna7 (Rno)
- esr2b (estrogen receptor 2b): implicated via orthology, IEA based on ESR2 (Hsa)
- mmp30 (matrix metallopeptidase 30): marker via orthology, IEA based on Mmp3 (Rno)
- htr7a (5-hydroxytryptamine receptor 7a): implicated via orthology, IEA based on Htr7 (Rno)
- bdnf (brain derived neurotrophic factor): implicated via orthology, IEA based on BDNF (Hsa) | marker via orthology, IEA based on Bdnf (Rno)
- hmgb1b (high mobility group box 1b): marker via orthology, IEA based on Hmgb1 (Rno)
- comtb (catechol-O-methyltransferase b): implicated via orthology, IEA based on COMT (Hsa); IEA based on Comt (Mmu)
- nr3c1 (nuclear receptor subfamily 3, group C, member 1 (glucocorticoid receptor)): marker via orthology, IEA based on Nr3c1 (Rno)
- ptger2a (prostaglandin E receptor 2a (subtype EP2)): implicated via orthology, IEA based on Ptger2 (Rno)
- adam10b (ADAM metallopeptidase domain 10b): marker via orthology, IEA based on Adam10 (Rno)
- esr2a (estrogen receptor 2a): implicated via orthology, IEA based on ESR2 (Hsa)
- apoeb (apolipoprotein Eb): implicated via orthology, IEA based on APOE (Hsa)
- ghrh (growth hormone releasing hormone): implicated via orthology, IEA based on GHRH (Hsa)
- ephb2a (eph receptor B2a): marker via orthology, IEA based on EPHB2 (Hsa)
- grin2ba (glutamate ionotropic receptor NMDA type subunit 2B a): marker via orthology, IEA based on Grin2b (Rno)
- apoea (apolipoprotein Ea): implicated via orthology, IEA based on APOE (Hsa)
- pparg (peroxisome proliferator-activated receptor gamma): implicated via orthology, IEA based on PPARG (Hsa)
- dbn1 (drebrin 1): marker via orthology, IEA based on DBN1 (Hsa), Dbn1 (Rno)
- ephb2b (eph receptor B2b): marker via orthology, IEA based on EPHB2 (Hsa)
- tardbpa (TAR DNA binding protein a): marker via orthology, IEA based on TARDBP (Hsa)
- grin2bb (glutamate ionotropic receptor NMDA type subunit 2B b): marker via orthology, IEA based on Grin2b (Rno)
- grin1a (glutamate ionotropic receptor NMDA type subunit 1a): marker via orthology, IEA based on Grin1 (Rno)
- adipoqa (adiponectin, C1Q and collagen domain containing, a): marker via orthology, IEA based on ADIPOQ (Hsa)
- appa (amyloid beta precursor protein a): marker via orthology, IEA based on App (Rno) | implicated via orthology, IEA based on APP (Hsa)
- il1b (interleukin 1, beta): implicated via orthology, IEA based on Il1b (Rno)
- fgf2 (fibroblast growth factor 2): implicated via orthology, IEA based on FGF2 (Hsa)
- appb (amyloid beta precursor protein b): implicated via orthology, IEA based on APP (Hsa) | marker via orthology, IEA based on App (Rno)
- bace1 (beta-secretase 1): marker via orthology, IEA based on Bace1 (Rno)
- csf3b (colony stimulating factor 3 (granulocyte) b): implicated via orthology, IEA based on CSF3 (Hsa)
- ppp1r9ba (protein phosphatase 1, regulatory subunit 9Ba): marker via orthology, IEA based on Ppp1r9b (Rno)
- gsr (glutathione-disulfide reductase): marker via orthology, IEA based on GSR (Hsa)

Identifier: DOID:1561
Synonyms: Clerambault syndrome; cognition disorder; Cognition Disorders; cognitive disease; Delirium, Dementia, Amnestic, Cognitive Disorders; Kandinsky Syndrome
Parent terms: is a disease of mental health
Child terms with annotated genes: X-linked female-restricted neurodegenerative disorder with Parkinsonism and cognitive impairment (2); Huntington's disease-like 2 (2); hereditary spastic paraplegia 75 (1); amnestic disorder (19); Huntington's disease (167); dementia (786); anxiety disorder (104); psychotic disorder (358); mood disorder (325); subacute delirium (35); Cognitive Dysfunction (5)
